# 20458058-TableS3a

Organism: Homo sapiens
Source: Harmonizome dataset GeneSigDB Published Gene Signatures
Set type: PubMedID
Association: gene-PubMedID associations by PubMedID of publication reporting gene signature
Measurement: association by data aggregation

Genes (30):
TFG DGUOK SERPINA5 TCL1A IBSP FLT1 LAMC2 ITGA3 SPP1 APOBEC1 PGF COL5A1 RORB ITGB6 VAV2 NET1 ZEB2 ZBTB39 VEGFC LAMA1 COL11A1 ITGB4 MET COL3A1 COL4A6
PDGFC COL5A2 COL4A2 OR3A2 MAL

Study: PMID:20458058
Link: http://genesigdb.org/genesigdb/signaturedetail.jsp?signatureId=20458058-TableS3a
